Gene list: Abnormal Osteoclast Physiology MP:0001541
Species: Mus musculus
Database: Enrichr library MGI Mammalian Phenotype Level 4 2024
Set type: genes associated with a phenotype
Resource: http://www.informatics.jax.org/

Genes (67):
- Acp5 (acid phosphatase 5, tartrate resistant)
- Adrb2 (adrenergic receptor, beta 2)
- Akr1a1 (aldo-keto reductase family 1, member A1)
- Ano5 (anoctamin 5)
- Atp6v1h (ATPase, H+ transporting, lysosomal V1 subunit H)
- Casp3 (caspase 3)
- Ccn3 (cellular communication network factor 3)
- Ccr2 (C-C motif chemokine receptor 2)
- Cd68 (CD68 antigen)
- Cebpb (CCAAT/enhancer binding protein beta)
- Clcn7 (chloride channel, voltage-sensitive 7)
- Cnmd (chondromodulin)
- Col1a1 (collagen, type I, alpha 1)
- Cry2 (cryptochrome circadian regulator 2)
- Ctsk (cathepsin K)
- Ctsl (cathepsin L)
- Esr1 (estrogen receptor 1 (alpha))
- Farp2 (FERM, RhoGEF and pleckstrin domain protein 2)
- Fasl (Fas ligand)
- Fblim1 (filamin binding LIM protein 1)
- Fgfr3 (fibroblast growth factor receptor 3)
- Fosl2 (fos-like antigen 2)
- Galc (galactosylceramidase)
- Gnptab (N-acetylglucosamine-1-phosphate transferase, alpha and beta subunits)
- Gpr55 (G protein-coupled receptor 55)
- Gpr68 (G protein-coupled receptor 68)
- Gsn (gelsolin)
- Hcst (hematopoietic cell signal transducer)
- Hivep3 (human immunodeficiency virus type I enhancer binding protein 3)
- Il6 (interleukin 6)
- Il6st (interleukin 6 signal transducer)
- Inpp5d (inositol polyphosphate-5-phosphatase D)
- Irs1 (insulin receptor substrate 1)
- Itgb3 (integrin beta 3)
- Itln1 (intelectin 1 (galactofuranose binding))
- Lif (leukemia inhibitory factor)
- Limd1 (LIM domains containing 1)
- Lrrk1 (leucine-rich repeat kinase 1)
- Mitf (melanogenesis associated transcription factor)
- Mmp14 (matrix metallopeptidase 14 (membrane-inserted))
- Nbr1 (NBR1, autophagy cargo receptor)
- Nos3 (nitric oxide synthase 3, endothelial cell)
- Phex (phosphate regulating endopeptidase homolog, X-linked)
- Pmepa1 (prostate transmembrane protein, androgen induced 1)
- Ptger4 (prostaglandin E receptor 4 (subtype EP4))
- Ptprc (protein tyrosine phosphatase receptor type C)
- Ptpre (protein tyrosine phosphatase receptor type E)
- Sbno2 (strawberry notch 2)
- Spp1 (secreted phosphoprotein 1)
- Sh3bp2 (SH3-domain binding protein 2)
- Slc4a2 (solute carrier family 4 (anion exchanger), member 2)
- Snx10 (sorting nexin 10)
- Sqstm1 (sequestosome 1)
- Tcirg1 (T cell, immune regulator 1, ATPase, H+ transporting, lysosomal V0 protein A3)
- Thra (thyroid hormone receptor alpha)
- Thrb (thyroid hormone receptor beta)
- Tlr2 (toll-like receptor 2)
- Tmem178 (transmembrane protein 178)
- Tnfrsf11a (tumor necrosis factor receptor superfamily, member 11a, NFKB activator)
- Tnfrsf11b (tumor necrosis factor receptor superfamily, member 11b (osteoprotegerin))
- Tob2 (transducer of ERBB2, 2)
- Traf6 (TNF receptor-associated factor 6)
- Tyrobp (TYRO protein tyrosine kinase binding protein)
- Was (Wiskott-Aldrich syndrome)
- Wdr1 (WD repeat domain 1)
- Wwox (WW domain-containing oxidoreductase)
- Zfp467 (zinc finger protein 467)
